Organism: Mus musculus
Source: Enrichr library MGI Mammalian Phenotype 2017
Set type: genes associated with a phenotype

Genes (16):
- Mir124a-1 (microRNA 124a-1)
- Guca1a (guanylate cyclase activator 1a (retina))
- Rs1 (retinoschisis (X-linked, juvenile) 1 (human))
- Mef2d (myocyte enhancer factor 2D)
- Rpgr (retinitis pigmentosa GTPase regulator)
- Pde6d (phosphodiesterase 6D, cGMP-specific, rod, delta)
- Rp2 (retinitis pigmentosa 2 homolog)
- Gucy2d (guanylate cyclase 2d)
- Nxnl1 (nucleoredoxin-like 1)
- Stra6 (stimulated by retinoic acid gene 6)
- C1qtnf5 (C1q and tumor necrosis factor related protein 5)
- Crx (cone-rod homeobox)
- Sdccag8 (serologically defined colon cancer antigen 8)
- Syne2 (spectrin repeat containing, nuclear envelope 2)
- Otx2 (orthodenticle homeobox 2)
- Cngb3 (cyclic nucleotide gated channel beta 3)

Gene set: MP:0008446 decreased retinal cone cell number
